# endometrium atrophy

Organism: Mus musculus
Source: Mouse Genome Informatics, Mammalian Phenotype annotations of single-gene genotypes

acquired diminution of the size of the uterine endometrium, associated with wasting as from death and reabsorption of cells, diminished cellular proliferation, decreased cellular volume, pressure, ischemia, malnutrition, reduced function or malfunction, or hormonal changes

Genes whose perturbation gives this phenotype (1):
- Npc1 (NPC intracellular cholesterol transporter 1): Npc1<m1N>/Npc1<m1N> PMID:15105438

Identifier: MP:0009359
Synonyms: endometrial atrophy
Parent terms: is a abnormal endometrium morphology
